Gene list: H3K27me3_Penis Foreskin Fibroblast Primary Cells
Species: Homo sapiens
Database: Harmonizome dataset Roadmap Epigenomics Histone Modification Site Profiles
Set type: histone modification site profile
Association: gene-histone modification site profile associations by modification of histone near gene in cell or tissue
Measurement: histone DNA-binding by ChIP-seq

Genes (832):
AARD, ABCB4, ABHD12B, ACADL, ACER2, ACOX2, ACTN2, ADAM12, ADAM30, ADAMTS16, ADAMTS17, ADAMTS19, ADAMTS20, ADCY2, ADGB, ADGRD1, ADGRG2, ADGRG7, ADRA1A, AFF2, AGBL4, AGTR1, AJM1, AMN, ANKRD18B,
ANKRD30B, ANKRD30BL, ANKRD45, ANO2, ANO5, APBB1IP, ARAP2, ARHGAP26, ARHGAP27P1, ARHGAP44, ARHGEF18, ARID4B, ARL8B, ASB16, ASCL4, ASXL3, ATAD3C, ATG2B, ATP10A, ATP11AUN, ATP5F1C, ATP6V1E1, ATRNL1, AUTS2, B3GAT2,
B4GALT6, BAALC, BAALC-AS2, BCL2, BDNF, BEST2, BEX2, BIK, BMAL1, BOC, BPIFB6, BRINP2, BTG1, C12orf76, C14orf132, C18orf63, C1orf50, C1QA, C1QTNF8, C4BPA, C5AR2, C5orf52, C6orf141, C9orf50, CA11,
CA2, CA3, CA8, CABP7, CACNB2, CACNG3, CACNG4, CADM1, CADPS2, CARD10, CARD14, CASP10, CBLN4, CBX3, CCDC102A, CCDC175, CCDC78, CCDC85A, CCL11, CCL3, CCNA1, CCNI2, CCSER1, CD24, CD55,
CDC42EP4, CDCP1, CDH6, CDHR5, CDRT15P3, CDRT4, CDRT7, CDX4, CELA3A, CERS3, CFAP45, CFAP97D1, CFTR, CGN, CHI3L2, CHID1, CHRNA7, CHST8, CHST9, CIMIP2A, CLDN18, CLK3, CLVS2, CNMD, CNTN4,
CNTN5, CNTNAP2, CNTNAP5, COL24A1, COL2A1, COLGALT2, COX4I1, COX6B2, CPNE2, CPNE4, CPNE8, CR2, CRACDL, CRNN, CRYBB3, CSRP3, CSTL1, CTNND2, CTXN2, CTXN3, CXCL10, CXCR6, CXXC1P1, CYP1A2, CYP2S1,
CYP4F22, CYP4F8, CYP4X1, CYRIA, CYS1, DACH2, DCST1, DCST2, DEFB128, DGKK, DIRAS2, DKFZP434J0226, DKK3, DLGAP1, DLL4, DMRT1, DNAH9, DNAJC13, DNASE1L2, DOCK3, DOK5, DPEP3, DPP6, DPP8, DPY19L2P4,
DRD5, DSG2, DYNC1I1, EGFL6, EGFLAM, EIF4A3, EIF4E3, ELAVL4, ELL, ELMO1, EMC8, EML6, EN2, ENPP4, ENTPD2, ENTPD3, EPB41L3, EPCAM, EPHA2, EPHA6, EPPK1, EPS8L1, ERBB4, EREG, ERICH3,
ETNPPL, EVI5, EVPLL, F2R, F2RL1, FAAP100, FAM110C, FAM120A2P, FAM135B, FAM149A, FAM162B, FAM163A, FAM167A, FAM169A, FAM215A, FAM238C, FAM43A, FAM81A, FBXL8, FBXO40, FGD3, FGF10, FGF13, FGF22, FGFBP2,
FITM1, FLJ23867, FLT1, FNBP1L, FNDC8, FOXI2, FOXQ1, FRG1BP, FRG2C, FRMD1, FRMD3, FRMD4B, FRMPD4, FZD10, FZD5, GAB3, GABARAPL3, GABBR2, GABRA2, GABRB1, GABRB2, GABRB3, GABRQ, GALNT13, GALNT17,
GALNT3, GALNTL6, GALR1, GATA6, GBP6, GFOD1, GFRA4, GGPS1, GGT3P, GHSR, GIP, GJB1, GLT1D1, GLUL, GNAO1-AS1, GPA33, GPC3, GPR119, GPR139, GPR143, GPR149, GPR15, GPR153, GPR158, GPR26,
GPR35, GPR50, GPR61, GPRC5D, GPRIN3, GRB14, GRHL1, GRID2, GRIN2D, GRIN3A, GRIN3B, GRM8, GRXCR2, GSTA7P, GUCY1A1, GVINP1, GYG2, GYG2P1, HAND2-AS1, HCAR2, HCN1, HCRTR1, HDAC9, HECW2, HERC5,
HMGB4, HMGCLL1, HMX3, HNRNPA2B1, HOGA1, HOOK1, HOXD8, HPCAL4, HPGD, HPR, HRH2, HS3ST1, HS3ST2, HS3ST4, HSP90AA1, HSP90AB1, HSPA7, HTR1B, HTR1E, HTR3C, HTR5A, HYDIN, IFNA14, IFNA16, IFNA5,
IGF1R, IGF2BP2, IGHMBP2, IGLON5, IGSF9, IL12B, IL18RAP, IL1B, IL3, IL32, IL36G, INPP4B, INSYN2A, INTS4P1, IQCF4P, IQGAP2, IRAG2, ITIH5, ITM2B, KARS1, KCNA4, KCNB2, KCND2, KCNH8, KCNJ15,
KCNJ8, KCNK9, KCNMA1, KCNN2, KCNQ5, KCNS2, KCNV1, KCTD1, KIAA1217, KIF26A, KIN, KLHDC8A, KLHL10, KLHL17, KLHL31, KLHL33, KLK3, KLKP1, KNG1, KPLCE, KRT6A, KRTAP10-1, KRTAP12-4, LANCL3, LAX1,
LCE3A, LEFTY1, LGALS3BP, LGALS4, LHCGR, LHFPL3, LILRA4, LILRA6, LIMD2, LINC00163, LINC00299, LINC00485, LINC00596, LINC00696, LINC01553, LINC01558, LINC01559, LIPC, LIPE, LIPG, LMNA, LOC100128239, LOC100129620, LOC100132831, LOC100133286,
LOC151174, LOC285768, LOC389033, LOC392232, LOC643387, LORICRIN, LRFN2, LRFN5, LRG1, LRP2, LRRC1, LRRC14, LRRC30, LRRC38, LRRC74A, LRRN1, LRRTM1, LTC4S, LUZP2, LY75, LY75-CD302, MAB21L2, MACROH2A2, MAGI3, MAK,
MAOB, MAP3K1, MAP3K15, MAP3K19, MAP7D2, MAPK10, MAPK4, MARCHF1, MARCHF3, MATN2, MBOAT4, MCOLN3, MCTP1, MDFI, MDGA2, MEF2B, MFSD11, MGC2889, MIOX, MIR1180, MIR122, MIR124-1, MIR124-2, MIR1246, MIR1289-2,
MIR1469, MIR1827, MIR3150A, MIR3150B, MIR346, MIR3591, MIR3665, MIR369, MIR409, MIR410, MIR412, MIR4281, MIR4291, MIR4304, MIR4320, MIR4322, MIR4480, MIR4499, MIR4683, MIR4693, MIR4783, MIR4787, MIR548F5, MIR548Q, MIR572,
MIR575, MIR585, MIR609, MIR636, MIR663A, MLANA, MMD2, MPZ, MRPL14, MRPL21, MRPS26, MSMB, MT3, MTARC1, MVD, MX2, MYADM, MYCNOS, MYO3A, MYOCD, MYRIP, NAALADL1, NALF1, NANOS3, NECAB1,
NEXMIF, NHSL2, NID1, NKAIN3, NLRP6, NMBR, NOS1, NPB, NPW, NPY2R, NPY5R, NR0B1, NR2E3, NRG1, NRG3, NRROS, NRXN1, NTF3, NUP210, NWD2, NYAP2, OCA2, OCM2, OLFML2B, OPRK1,
OPTC, OR1J2, OR2C1, OR6W1P, OR6X1, OR7E91P, OSBP2, P3H1, PAK5, PALM2AKAP2, PCDH19, PCDH8, PCDHA1, PCDHGA1, PCDHGA11, PCK2, PDE10A, PDE1C, PDE3B, PDE4B, PDE9A, PDPN, PDZRN4, PEG3, PENK,
PEX5L, PFKFB2, PGAP6, PGCKA1, PGLYRP2, PGLYRP3, PGM5, PILRA, PIP5K1B, PKHD1L1, PKIA, PKP2, PLA2G4B, PLBD1, PLD5, PLEKHG6, PLPP4, PLPPR1, PLXDC2, PNMA3, POLE, POMC, POU3F2, PPFIA2, PPM1J,
PPM1N, PPP1R26, PRDM7, PRKAB2, PRKCB, PRR23A, PRRG3, PRSS38, PRSS55, PRX, PSAPL1, PSG3, PSKH2, PSMA1, PTCH2, PTCHD1, PTGFRN, PTGS1, PTPRD, PTPRE, PTPRJ, PTPRR, PTPRZ1, PXMP2, QRFPR,
RAB15, RAB19, RAB39A, RAB3C, RAB6C, RAD51L3-RFFL, RAG1, RALYL, RASSF2, RB1CC1, RCAN2, RECQL4, RFPL3, RGR, RGS11, RGS6, RHBDL2, RHOB, RIC3, RIMS1, RNASE10, RNASE2, RNASE7, RNF122, RNF125,
RNF126P1, RNF175, RNF186, RNF207, RPL31P11, RPP25, RPS21, RPS26P11, RPS6KA2, RPS6KL1, RPSA2, RSPO2, RTN1, RUBCNL, RUFY2, RUNDC3B, RYR2, S100Z, S1PR2, SACK1B, SAFB, SAFB2, SCGB1D1, SCIN, SCUBE2,
SDSL, SEMA4B, SEMA4D, SEMA6D, SEPTIN1, SEPTIN11, SH2D3A, SH3BGRL2, SHROOM2, SHTN1, SIGLEC10, SIGLEC7, SIGLEC8, SLAIN1, SLC15A1, SLC16A12, SLC16A3, SLC16A6, SLC1A2, SLC1A7, SLC22A3, SLC34A2, SLC35F1, SLC35F3, SLC35G3,
SLC43A1, SLC4A4, SLC5A7, SLC67A2, SLC6A11, SLC7A14, SLC7A9, SLC9C2, SLCO3A1, SLIT2, SMIM21, SMOC1, SNORD115-15, SNORD115-20, SNORD115-21, SNORD115-38, SNORD115-5, SNORD116-5, SNORD2, SNORD68, SNTG1, SNTG2, SNX22, SNX31, SOCS2,
SOFU1, SORCS3, SOWAHD, SOX18, SOX3, SOX30, SP8, SPACA1, SPATA31H1, SPEM2, SPHKAP, SPTB, SPTSSB, SRGAP3, SRPRB, SRRM4, SRSF12, SRY, ST13, ST8SIA1, ST8SIA2, STAC, STC1, STK32A, STK33,
STUB1, STXBP5L, SULT1A1, SV2B, SV2C, SYBU, SYCE1, SYCP1, SYK, SYNE2, SYNPR, SYT12, TACR1, TAF11, TAS2R40, TBC1D3P2, TBL1Y, TBPL2, TBXT, TCAM1P, TCEAL2, TCF7L1, TEKT1, TERF2IP, TEX10,
TEX56P, TF, TG, TGFA, TGFB3, THOC7, THY1, TIPARP-AS1, TLCD4, TLE2, TLL1, TMC4, TMC5, TMC8, TMEM132C, TMEM132D, TMEM150B, TMEM163, TMEM170B, TMEM196, TMEM229A, TMEM52B, TMEM63B, TMEM86B, TMPRSS13,
TMPRSS3, TNS4, TPTEP1, TRADD, TRAF7, TRHDE, TRIL, TRPA1, TSEN54, TSSK3, TTC22, TTL, TTPA, TUB, TULP1, TWIST2, TXNDC2, TYMP, UBE2Q2, UCKL1-AS1, UCN3, UCP3, UNC5D, UNC80, VAMP3,
VSNL1, VTN, VWA3B, WASH2P, WDR20, WEE2, WFDC10B, WFIKKN1, WNT5A, WNT8B, WRN, WSCD1, WSCD2, XKR4, XPNPEP3, ZDHHC11, ZFAS1, ZFP37, ZFPM2, ZIM2, ZMAT4, ZNF114, ZNF204P, ZNF385B, ZNF556,
ZNF574, ZNF793, ZNF876P, ZNF890P, ZNFX1, ZNRF2, ZSCAN4
